CodY iModulon
Bacillus subtilis 168, iModulonDB, dataset modulome

Regulator: CodY
Category: AA/Nucleotide Metabolism
Overlap with the known regulon: precision 82%, recall 32%
Method: independent component analysis of an RNA expression compendium
Expression variance explained: 1.26%

Member genes:
- guaB (BSU_00090): IMP dehydrogenase [Nucleotide transport and metabolism]
- ybgE (BSU_02390): branched-chain amino acid aminotransferase [Amino acid transport and metabolism]
- amhX (BSU_03010): amidohydrolase [Function unknown]
- ycgA (BSU_03020): unknown [Function unknown]
- putB (BSU_03200): proline dehydrogenase (L-proline, NAD) [Amino acid transport and metabolism]
- putC (BSU_03210): 1-pyrroline-5-carboxylate dehydrogenase [Energy production and conversion]
- putP (BSU_03220): high affinity proline permease [Amino acid transport and metabolism]
- gmuF (BSU_05870): mannose-6-P-isomerase [Carbohydrate transport and metabolism]
- gmuG (BSU_05880): beta-1,4-mannanase [Carbohydrate transport and metabolism]
- yfmB (BSU_07530): unknown
- bcaP (BSU_09460): branched-chain amino acid transporter
- nhaC (BSU_09680): Na /H  antiporter [Energy production and conversion]
- yhzC (BSU_10410): unknown [Function unknown]
- yhjB (BSU_10450): unknown [Amino acid transport and metabolism]
- yhjC (BSU_10460): unknown [Function unknown]
- appD (BSU_11360): oligopeptide [SW|ABC transporter ](ATP-binding protein)) [Inorganic ion transport and metabolism]
- appF (BSU_11370): oligopeptide [SW|ABC transporter ](ATP-binding protein) [Amino acid transport and metabolism]
- appA/1 (BSU_11381): oligopeptide ABC transporter
- appA/2 (BSU_11382): oligopeptide ABC transporter
- appB (BSU_11390): oligopeptide [SW|ABC transporter] (permease) [Inorganic ion transport and metabolism]
- appC (BSU_11400): oligopeptide [SW|ABC transporter] (permease) [Amino acid transport and metabolism]
- oppA (BSU_11430): oligopeptide ABC transporter (binding protein) [Amino acid transport and metabolism]
- oppB (BSU_11440): oligopeptide [SW|ABC transporter] (permease) [Inorganic ion transport and metabolism]
- oppC (BSU_11450): oligopeptide [SW|ABC transporter] (permease) [Amino acid transport and metabolism]
- oppD (BSU_11460): oligopeptide [SW|ABC transporter ](ATP-binding protein)
- oppF (BSU_11470): oligopeptide [SW|ABC transporter] (ATP-binding protein)
- yjcL (BSU_11900): unknown [Function unknown]
- yjnA (BSU_12400): unknown [Function unknown]
- steT (BSU_12860): serine/ threonine exchanger transporter [Amino acid transport and metabolism]
- dppA (BSU_12920): D-alanyl-aminopeptidase [Amino acid transport and metabolism]
- dppB (BSU_12930): dipeptide [SW|ABC transporter] (permease)
- dppC (BSU_12940): dipeptide [SW|ABC transporter] (permease)
- dppD (BSU_12950): dipeptide [SW|ABC transporter ](ATP-binding protein)
- dppE (BSU_12960): dipeptide [SW|ABC transporter] (dipeptide-binding protein)
- ykfA (BSU_12970): unknown [Defense mechanisms]
- ykfB (BSU_12980): L-Ala-D/L-Glu epimerase [Cell wall/membrane/envelope biogenesis]
- ykfC (BSU_12990): D-glutamyl-L-amino acid peptidase [Cell wall/membrane/envelope biogenesis]
- ykfD (BSU_13000): unknown
- ispA (BSU_13190): intracellular serine protease [Post-translational modification, protein turnover, and chaperones]
- ykwB (BSU_13940): unknown [Transcription]
- ylmA (BSU_15340): unknown [Inorganic ion transport and metabolism]
- acpK (BSU_17130): acyl carrier protein [Lipid transport and metabolism]
- pksF (BSU_17140): unknown
- pksG (BSU_17150): hydroxymethylglutaryl CoA synthase [Lipid transport and metabolism]
- pksH (BSU_17160): unknown
- yocS (BSU_19350): putative sodium-dependent transporter [Function unknown]
- yppF (BSU_22260): unknown
- braB (BSU_29600): branched-chain amino acid transporter
- nupN (BSU_31540): lipoprotein, part of guanosine transporter [Function unknown]
- nupO (BSU_31550): [SW|ABC transporter] for guanosine [Function unknown]
- nupP (BSU_31560): [SW|ABC transporter] for guanosine [Function unknown]
- nupQ (BSU_31570): [SW|ABC transporter] for guanosine [Function unknown]
- yuiC (BSU_32070): stationary phase survival protein, sporulation protein [Function unknown]
- yuiB (BSU_32080): unknown [Function unknown]
- yuiA (BSU_32090): unknown
- pucG (BSU_32520): (S)-ureidoglycine-glyoxylate aminotransferase [Amino acid transport and metabolism]
- pucF (BSU_32530): allantoate amidohydrolase [Amino acid transport and metabolism]
- yurJ (BSU_32550): aminosugar [SW|ABC transporter] (ATP-binding protein) [Inorganic ion transport and metabolism]
- frlD (BSU_32570): fructosamine kinase [Carbohydrate transport and metabolism]
- frlM (BSU_32580): aminosugar [SW|ABC transporter] (permease) [Inorganic ion transport and metabolism]
- frlN (BSU_32590): aminosugar [SW|ABC transporter] (permease) [Carbohydrate transport and metabolism]
- frlO (BSU_32600): aminosugar [SW|ABC transporter] (binding protein) [Carbohydrate transport and metabolism]
- frlB (BSU_32610): fructoselysine-6-P-glycosidase [Cell wall/membrane/envelope biogenesis]
- rocC (BSU_37760): amino acid permease
- rocB (BSU_37770): unknown
- vpr (BSU_38090): minor extracellular serine protease [Post-translational modification, protein turnover, and chaperones]
- hutP (BSU_39340): transcriptional antiterminator [Transcription]
- yxbD (BSU_39870): unknown [Transcription]
- yxbC (BSU_39880): unknown [Function unknown]
- yxbB (BSU_39890): putative S-adenosyl-L-methionine-dependent methyltransferase
- yxbA (BSU_39900): putative D-aspartate ligase [Function unknown]
- yxnB (BSU_39910): unknown
- asnH (BSU_39920): asparagine synthase (glutamine-hydrolysing) [Amino acid transport and metabolism]
